GO term: negative regulation of myofibroblast differentiation
Species: Macaca mulatta
Database: Gene Ontology annotations
Description: Any process that stops, prevents or reduces the frequency, rate or extent of myofibroblast differentiation.
Identifier: GO:1904761
Synonyms: down regulation of myofibroblast cell differentiation; down regulation of myofibroblast differentiation; down-regulation of myofibroblast cell differentiation; down-regulation of myofibroblast differentiation; downregulation of myofibroblast cell differentiation; downregulation of myofibroblast differentiation
Parent terms: is a negative regulation of cell differentiation; is a regulation of myofibroblast differentiation
Regulates: negatively regulates myofibroblast differentiation
Aspect: biological process
Evidence codes: IEA electronic annotation

Genes annotated directly: involved in, IEA (4):
- TSKU (tsukushi, small leucine rich proteoglycan)
- PDCD4 (programmed cell death 4)
- TP53INP1 (tumor protein p53 inducible nuclear protein 1)
- RB1 (RB transcriptional corepressor 1)
